Organism: Homo sapiens
Source: TISSUES (Jensen lab), knowledge channel; confidence from 1 to 5
Aspect: BrendaTissueOBO

Genes annotated directly: confidence 4, UniProtKB-RC (27):
GNAL, ZNF138, ZNF134, CAMK2D, KCNA5, MAPK8IP2, ZKSCAN1, ZNF136, ZNF142, ZNF133, CAMK2B, PAX4, ZNF154, PTPRN, ZNF140, ZNF132, PCSK2, ZNF141, ZBTB17, ZNF143, ZNF135, ZBTB35, ZNF155, GLP1R, KCNJ6,
EMC10, MAPK8IP1

Term: insulinoma cell
A cell of a usually benign tumor of the insulin-secreting cells of the pancreas.
Identifier: BTO:0000632
Parent terms: is a pancreatic cancer cell
